Organism: Homo sapiens
Source: DisGeNET, all sources
Class: Disease or Syndrome

Score 0.3 or more (7):
- GABRB3 (gamma-aminobutyric acid type A receptor subunit beta3)
- CACNA1H (calcium voltage-gated channel subunit alpha1 H)
- JRK (Jrk helix-turn-helix protein)
- CACNA1A (calcium voltage-gated channel subunit alpha1 A)
- EFHC1 (EF-hand domain containing 1)
- CACNA2D2 (calcium voltage-gated channel auxiliary subunit alpha2delta 2)
- KCNK9 (potassium two pore domain channel subfamily K member 9)

Score below 0.1, mostly text-mined (26):
GABRG2, SLC2A1, ECA1, NIPA2, CLCN2, GABRA5, GJA8, CACNA1I, CAV3, GABBR1, GABRA1, GABRA6, GABRD, GRM4, IGHE, KCNQ3, NOTCH1, ABCB1, SLC6A1, TCOF1, CACNA1G, CACNG3, KHDRBS3, TRAK1, LGI4,
HCN1

Disease: Childhood Absence Epilepsy
UMLS: C4281785
